# annular ligament

Organism: Danio rerio
Source: ZFIN single-gene phenotypes, by affected structure or process
Aspect: zebrafish anatomy

Ligament that is in the eye and is located at the angle between the cornea and the iris.

Genes whose perturbation gives this phenotype (3):
- alx1 (ALX homeobox 1): (absent) alx1<uw2016/uw2016> ZDB-PUB-220211-5
- mab21l1 (mab-21-like 1): (decreased size) mab21l1<mw714/mw714> ZDB-PUB-210212-8
- pitx2 (paired-like homeodomain 2): (morphology) pitx2<mw709/mw709> ZDB-PUB-180306-7

Identifier: ZFA:0001676
Parent terms: is a anatomical entity; is a ligament; part of anterior segment eye
